# PMC8656035-40001 2021 613 MOESM2 ESM.docx-25-KMT2A KMT2A

Organism: Homo sapiens
Source: Enrichr library Rummagene transcription factors
Set type: gene sets mined from supplementary tables of open-access papers
Resource: https://rummagene.com/

Genes (54):
NTF3 LMO3 SLC37A4 GRIN2B PRDM10 FYRD1 TAS2R46 SIAE KMT2A CACNA1C NCAPD2 PUS3 TAS2R31 RPS25 DUSP16 ESAM UBASH3B VWA5A ZBTB44 FOXM1 EPS8 GUCY2C WNK1 PHLDB1 C1S
ARHGEF12 SPSB2 TAS2R45 TAS2R50 A2M TAS2R43 HEBP1 TAS2R30 DCP1B C1RL ADAMTS15 TAS2R33 LRP6 SNX19 TAS2R20 MCAM TULP3 TAS2R36 ARHGAP32 NLRX1 ATF7IP DYRK4 RNF26 TAS2R19 HYOU1
FOXRED1 PLEKHG6 PKNOX2 M6PR

Study: PMC8656035
